protein localization to cell leading edge
Mus musculus, Gene Ontology annotations

A process in which a protein is transported to, or maintained in, a location within a cell leading edge.

Identifier: GO:1902463
Synonyms: protein localisation in cell leading edge; protein localisation to cell leading edge; protein localization in cell leading edge
Parent terms: is a intracellular protein localization
Aspect: biological process
Evidence codes: IEA electronic annotation; IMP mutant phenotype; ISO sequence orthology

Genes annotated directly (3):
- Copa (coatomer protein complex subunit alpha): acts upstream of or within, IMP (has input Smn1) PMID:21300694
- Coro1b (coronin, actin binding protein 1B): involved in, IEA; ISO
- Rab13 (RAB13, member RAS oncogene family): involved in, IMP PMID:21543326
